Phenotype: nutrient uptake: decreased (manganese(II) chloride)
Species: Candida albicans SC5314
Database: Candida Genome Database phenotype annotations
Parent terms: is a nutrient uptake: decreased

Genes whose perturbation gives this phenotype (2):
- SMF13: null, homozygous diploid, classical genetics PMID:37363924
- SMF12 (divalent metal ion transporter): null, homozygous diploid, classical genetics PMID:37363924
